Organism: Rattus norvegicus
Source: DrugCentral

Targets (4):
- Chrm1 (cholinergic receptor, muscarinic 1): pKi 8.23; gpcr
- Chrm2 (cholinergic receptor, muscarinic 2): pKi 8.16; gpcr
- Chrm3 (cholinergic receptor, muscarinic 3): pKi 9.02; gpcr
- Pgrmc1 (progesterone receptor membrane component 1): pKi 6.086; membrane receptor

Compound: oxybutynin
